Organism: Homo sapiens
Source: MSigDB 2026.2.Hs, Human Phenotype Ontology

Members (25):
ATP6V1B2, BMPR1B, CHUK, DOCK6, FANCD2, FGFR2, FIG4, GJA1, HOXA13, IFT140, KCNN3, LBR, LMBR1, LMNA, MAU2, MEGF8, NOG, NSDHL, SHH, SLC25A24, TBX5, TGFBR2, TRIO, VAC14, XRCC2

Set: HP_APLASIA_OF_THE_PHALANGES_OF_THE_HAND
Aplasia of the phalanges of the hand. Absence of one or more of the phalanges of the hand. [https://orcid.org/0000-0002-0736-9199]
Exact source: HP:0009802
